# carotid artery endothelium

Organism: Homo sapiens
Source: Harmonizome dataset TISSUES Text-mining Tissue Protein Expression Evidence Scores
Set type: tissue
Association: protein-tissue associations from automated text-mining of biomedical literature
Measurement: association by text-mining

Genes (57):
ECE2, KALRN, KCNK2, LRP8, EDN1, APOE, TRPV4, CYBA, FHL2, NPPC, THBS2, SNAI1, KDR, ARRB2, CCR4, CXCR4, NOS3, MAP3K5, CAT, AKT1, ARRB1, ADM, PI3, ECE1, ARHGEF1,
IL6, XDH, JUN, S1PR1, SPHK1, KNG1, CTTN, PLG, ATF3, FN1, ADAMTS13, MAPK8, FLT1, PPP1R12A, FLNA, OLR1, ACE2, ITGB1, FGF2, PTGIR, DECR1, GH1, CXCL12, KLF10, ETS1,
ICAM1, CASP8, FOXO1, CA2, PTGS1, SMAD3, EIF2AK3
